# Charcot-Marie-Tooth disease dominant intermediate D

Organism: Xenopus laevis
Source: Alliance of Genome Resources disease annotations
Evidence codes: IEA electronic annotation

A Charcot-Marie-Tooth disease intermediate type that has material basis in heterozygous mutation in the myelin protein-zero gene (MPZ) on chromosome 1q23.

Associated genes (2):
- mpz.S (myelin protein zero S homeolog): implicated via orthology, IEA based on MPZ (Hsa)
- mpz.L (myelin protein zero L homeolog): implicated via orthology, IEA based on MPZ (Hsa)

Identifier: DOID:0110200
Synonyms: autosomal dominant intermediate Charcot-Marie-Tooth disease type D; Charcot-Marie-Tooth Neuropathy, Dominant Intermediate D; CMTDID; DI-CMTD
Parent terms: is a Charcot-Marie-Tooth disease intermediate type; is a autosomal dominant disease
